Organism: Caenorhabditis elegans
Source: Gene Ontology annotations
Aspect: molecular function
Evidence codes: IBA biological aspect of ancestor; IEA electronic annotation

Genes annotated directly (3):
- fasn-1 (Fatty acid synthase): enables, IEA
- nrps-1 (Fatty acid synthase): enables, IEA; IBA
- pks-1 (Fatty acid synthase): enables, IEA

GO term: phosphopantetheine binding
Binding to phosphopantetheine, the vitamin pantetheine 4'-(dihydrogen phosphate).
Identifier: GO:0031177
Parent terms: is a vitamin binding; is a anion binding; is a modified amino acid binding; is a sulfur compound binding
